positive regulation of smooth muscle cell apoptotic process
Gallus gallus, Gene Ontology annotations

Any process that activates or increases the frequency, rate, or extent of smooth muscle cell apoptotic process.

Identifier: GO:0034393
Synonyms: positive regulation of SMC apoptosis; up regulation of smooth muscle cell apoptosis; up-regulation of smooth muscle cell apoptosis; upregulation of smooth muscle cell apoptosis
Parent terms: is a positive regulation of muscle cell apoptotic process; is a regulation of smooth muscle cell apoptotic process
Regulates: positively regulates smooth muscle cell apoptotic process
Child terms with annotated genes: positive regulation of vascular associated smooth muscle cell apoptotic process (4)
Aspect: biological process
Evidence codes: IEA electronic annotation

Genes annotated directly (3):
- IL12A (interleukin 12A): involved in, IEA
- IL12B (interleukin 12B): involved in, IEA
- INFG (interferon gamma): involved in, IEA

Further genes annotated to more specific terms (4):
E2F3, MFN2, PDCD4, SOD2
